rp1
Homo sapiens, Harmonizome dataset GeneRIF Biological Term Annotations

retinitis pigmentosa 1 (autosomal dominant). This gene encodes a member of the doublecortin family. The protein encoded by this gene contains two doublecortin domains, which bind microtubules and regulate microtubule polymerization. The encoded protein is a photoreceptor microtubule-associated protein and is required for correct stacking of outer segment disc. This protein and the RP1L1 protein, another retinal-specific protein, play essential and synergistic roles in affecting photosensitivity and outer segment morphogenesis of rod photoreceptors. Because of its response to in vivo retinal oxygen levels, this protein was initially named ORP1 (oxygen-regulated protein-1). This protein was subsequently designated RP1 (retinitis pigmentosa 1) when it was found that mutations in this gene cause autosomal dominant retinitis pigmentosa. Mutations in this gene also cause autosomal recessive retinitis pigmentosa. Transcript variants resulted from an alternative promoter and alternative splicings have been found, which overlap the current reference sequence and has several exons upstream and downstream of the current reference sequence. However, the biological validity and full-length nature of some variants cannot be determined at this time.[provided by RefSeq, Sep 2010] (NCBI Entrez Gene Database, 6101)

Set type: biological term
Association: gene-biological term associations from literature-supported statements describing functions of genes
Measurement: association by literature curation

Genes (13):
- USH2A (usherin)
- CNGB3 (cyclic nucleotide gated channel subunit beta 3)
- MAK (male germ cell associated kinase)
- RHO (rhodopsin)
- RP1 (RP1 axonemal microtubule associated)
- NMNAT1 (nicotinamide nucleotide adenylyltransferase 1)
- ABCA4 (ATP binding cassette subfamily A member 4)
- CHM (CHM Rab escort protein)
- SCGB1A1 (secretoglobin family 1A member 1)
- IL4 (interleukin 4)
- PRPF31 (pre-mRNA processing factor 31)
- IMPDH1 (inosine monophosphate dehydrogenase 1)
- C4A (complement C4A (Chido/Rodgers blood group))
